# leiomyoma

Organism: Mus musculus
Source: Alliance of Genome Resources disease annotations
Evidence codes: IEA electronic annotation

A cell type benign neoplasm that is a benign tumor of smooth muscle cells.

Associated genes (40):
- Csnk2b (casein kinase 2, beta polypeptide): marker via orthology, IEA based on CSNK2B (Hsa)
- Hnrnpm (heterogeneous nuclear ribonucleoprotein M): marker via orthology, IEA based on HNRNPM (Hsa)
- Pcna (proliferating cell nuclear antigen): marker via orthology, IEA based on PCNA (Hsa), Pcna (Rno)
- Kat6b (K(lysine) acetyltransferase 6B): implicated via orthology, IEA based on KAT6B (Hsa)
- Parp1 (poly (ADP-ribose) polymerase family, member 1): marker via orthology, IEA based on Parp1 (Rno)
- Ptger3 (prostaglandin E receptor 3 (subtype EP3)): marker via orthology, IEA based on PTGER3 (Hsa)
- Sfrp1 (secreted frizzled-related protein 1): marker via orthology, IEA based on SFRP1 (Hsa)
- Tgfbr1 (transforming growth factor, beta receptor I): implicated via orthology, IEA based on Tgfbr1 (Rno)
- Ar (androgen receptor): implicated via orthology, IEA based on AR (Hsa)
- Fgf7 (fibroblast growth factor 7): marker via orthology, IEA based on FGF7 (Hsa)
- Fasl (Fas ligand): marker via orthology, IEA based on FASLG (Hsa)
- Xrcc1 (X-ray repair complementing 1): implicated via orthology, IEA based on XRCC1 (Hsa)
- Nos3 (nitric oxide synthase 3, endothelial cell): marker via orthology, IEA based on NOS3 (Hsa)
- Pdgfb (platelet derived growth factor subunit B): marker via orthology, IEA based on PDGFB (Hsa)
- Pdgfa (platelet derived growth factor, alpha): marker via orthology, IEA based on PDGFA (Hsa)
- Bcl2l1 (BCL2-like 1): marker via orthology, IEA based on BCL2L1 (Hsa)
- Comt (catechol-O-methyltransferase): implicated via orthology, IEA based on COMT (Hsa) | marker via orthology, IEA based on COMT (Hsa)
- Fgf2 (fibroblast growth factor 2): marker via orthology, IEA based on FGF2 (Hsa)
- Lnpep (leucyl/cystinyl aminopeptidase): marker via orthology, IEA based on LNPEP (Hsa)
- Myc (Myc proto-oncogene, bHLH transcription factor): implicated via orthology, IEA based on Myc (Rno)
- Pgr (progesterone receptor): implicated via orthology, IEA based on PGR (Hsa)
- Pcp4 (Purkinje cell protein 4): marker via orthology, IEA based on PCP4 (Hsa)
- Bax (BCL2-associated X protein): marker via orthology, IEA based on Bax (Rno)
- Mmp2 (matrix metallopeptidase 2): marker via orthology, IEA based on MMP2 (Hsa)
- Mki67 (antigen identified by monoclonal antibody Ki 67): implicated via orthology, IEA based on Mki67 (Rno)
- Igfbp6 (insulin-like growth factor binding protein 6): marker via orthology, IEA based on IGFBP6 (Hsa)
- Tsc2 (TSC complex subunit 2): marker via orthology, IEA based on TSC2 (Hsa)
- Bak1 (BCL2-antagonist/killer 1): marker via orthology, IEA based on BAK1 (Hsa)
- Ezh2 (enhancer of zeste 2 polycomb repressive complex 2 subunit): marker via orthology, IEA based on Ezh2 (Rno)
- Wnt7a (WNT family member 7A): marker via orthology, IEA based on WNT7A (Hsa)
- Ccng1 (cyclin G1): marker via orthology, IEA based on CCNG1 (Hsa)
- Bcl2 (B cell leukemia/lymphoma 2): marker via orthology, IEA based on BCL2 (Hsa), Bcl2 (Rno)
- Pten (phosphatase and tensin homolog): marker via orthology, IEA based on PTEN (Hsa)
- Ptk2 (PTK2 protein tyrosine kinase 2): implicated via orthology, IEA based on PTK2 (Hsa)
- Wnt5b (WNT family member 5B): marker via orthology, IEA based on WNT5B (Hsa)
- Kif5c (kinesin family member 5C): marker via orthology, IEA based on KIF5C (Hsa)
- Fgf1 (fibroblast growth factor 1): marker via orthology, IEA based on FGF1 (Hsa)
- Cav1 (caveolin 1, caveolae protein): marker via orthology, IEA based on CAV1 (Hsa)
- Fzd2 (frizzled class receptor 2): marker via orthology, IEA based on FZD2 (Hsa)
- Hmga2 (high mobility group AT-hook 2): implicated via orthology, IEA based on HMGA2 (Hsa)

Further genes annotated to more specific terms (16):
- Ada (adenosine deaminase)
- Bet1l (Bet1 golgi vesicular membrane trafficking protein like)
- Cd44 (CD44 antigen)
- Col4a1 (collagen, type IV, alpha 1)
- Col4a2 (collagen, type IV, alpha 2)
- Col6a3 (collagen, type VI, alpha 3)
- Dapk1 (death associated protein kinase 1)
- Fh1 (fumarate hydratase 1)
- Gstm1 (glutathione S-transferase, mu 1)
- Gstm2 (glutathione S-transferase, mu 2)
- Gstm3 (glutathione S-transferase, mu 3)
- Gstm6 (glutathione S-transferase, mu 6)
- Irs1 (insulin receptor substrate 1)
- Ntm (neurotrimin)
- Nuak1 (NUAK family, SNF1-like kinase, 1)
- Tnrc6b (trinucleotide repeat containing 6b)

Identifier: DOID:127
Synonyms: fibroid; fibroids; Fibroid Tumor; Fibroid Tumors; Fibroid Uterus; Fibromyoma
Parent terms: is a cell type benign neoplasm; is a Muscle Tissue Neoplasms
Child terms with annotated genes: uterine fibroid (16); leiomyomatosis (2)
